ischemia
Mus musculus, Rat Genome Database disease ontology annotations

A vascular disease that is characterized by a restriction in blood supply to tissues.

Identifier: DOID:326
Synonyms: ischemias
Parent terms: is a vascular disease; is a Pathologic Processes
Child terms with annotated genes: limb ischemia (23); retinal ischemia (8); brain ischemia (646); compartment syndrome (2); Reperfusion Injury (846); Intestinal Ischemia (47); Renal Ischemia (3); No-Reflow Phenomenon (3); Infarction (5); Gastric Ischemia (2); Myocardial Ischemia (964)
Further genes annotated only to more specific terms: 1459
Evidence codes: IDA direct assay; IEP expression pattern; IMP mutant phenotype; ISO sequence orthology

Genes annotated directly (65):
- Mmp14 (matrix metallopeptidase 14 (membrane-inserted)): ISO PMID:16077081
- Cxcr3 (C-X-C motif chemokine receptor 3): ISO from CTD PMID:12517959
- Sst (somatostatin): ISO from CTD PMID:18624922
- Cxcl12 (C-X-C motif chemokine ligand 12): ISO from CTD PMID:18227068
- Mapk9 (mitogen-activated protein kinase 9): ISO from CTD PMID:19667931
- Lonp1 (lon peptidase 1, mitochondrial): ISO PMID:12082077
- Ptk2 (PTK2 protein tyrosine kinase 2): ISO PMID:17620366
- Il6 (interleukin 6): ISO from CTD PMID:18091701
- Adora1 (adenosine A1 receptor): ISO from CTD PMID:18950269
- Adnp (activity-dependent neuroprotective protein): ISO PMID:18414890
- Flt1 (FMS-like tyrosine kinase 1): IEP PMID:17823371
- Plau (plasminogen activator, urokinase): IMP PMID:17653104; ISO from CTD PMID:15557913
- Crhr2 (corticotropin releasing hormone receptor 2): ISO PMID:19429103
- Cd68 (CD68 antigen): ISO from CTD PMID:19458120
- Ckm (creatine kinase, muscle): ISO from CTD PMID:21912612
- Il18 (interleukin 18): ISO PMID:21289055
- Adora3 (adenosine A3 receptor): ISO from CTD PMID:7774659
- Anxa1 (annexin A1): ISO PMID:17653046
- Muc2 (mucin 2): ISO PMID:22768227
- Ren1 (renin 1 structural): ISO from CTD PMID:3915608
- Lipc (lipase C, hepatic type): ISO PMID:1918876
- Sod2 (superoxide dismutase 2, mitochondrial): ISO from CTD PMID:11328670
- Raf1 (Raf1 proto-oncogene, serine/threonine kinase): IDA PMID:16172266
- Avp (arginine vasopressin): ISO from CTD PMID:10440088
- Xdh (xanthine dehydrogenase): ISO from CTD PMID:22688000
- Ptges (prostaglandin E synthase): ISO PMID:12431630
- Becn1 (beclin 1, autophagy related): ISO PMID:25435100
- Thbd (thrombomodulin): ISO PMID:19461288
- Bax (BCL2-associated X protein): ISO from CTD PMID:15172883
- Cycs (cytochrome c, somatic): ISO from CTD PMID:15172883
- Hmox1 (heme oxygenase 1): ISO from CTD PMID:15036356
- Pparg (peroxisome proliferator activated receptor gamma): ISO from CTD PMID:12468449
- Acta2 (actin alpha 2, smooth muscle, aorta): ISO from CTD PMID:19458120
- Cx3cl1 (C-X3-C motif chemokine ligand 1): ISO PMID:18006432
- Angpt2 (angiopoietin 2): ISO PMID:19672036
- Muc13 (mucin 13, epithelial transmembrane): ISO PMID:22768227
- Sf1 (splicing factor 1): ISO PMID:10103072
- Ccl2 (C-C motif chemokine ligand 2): ISO PMID:15308783
- Mmp9 (matrix metallopeptidase 9): IDA PMID:15047130
- Htr1b (5-hydroxytryptamine (serotonin) receptor 1B): ISO PMID:12393100
- Atg5 (autophagy related 5): ISO PMID:25435100
- Serpinh1 (serine (or cysteine) peptidase inhibitor, clade H, member 1): ISO from CTD PMID:19458120
- Abat (4-aminobutyrate aminotransferase): ISO PMID:10375453
- Akt2 (Akt serine/threonine kinase 2): ISO PMID:19084003
- Arid1b (AT-rich interaction domain 1B): ISO PMID:14633620
- Tnfrsf1a (tumor necrosis factor receptor superfamily, member 1a): ISO PMID:14970118
- Nos3 (nitric oxide synthase 3, endothelial cell): ISO from CTD PMID:15036356
- Cxcl10 (C-X-C motif chemokine ligand 10): IEP PMID:16709871
- Dll4 (delta like canonical Notch ligand 4): ISO PMID:25834117 | ameliorates, IMP PMID:22252294
- Trp53 (transformation related protein 53): ISO from CTD PMID:15172883; ISO PMID:18337831
- Cp (ceruloplasmin): ISO from CTD PMID:15668637
- S100a4 (S100 calcium binding protein A4): ISO from CTD PMID:19458120
- Itgav (integrin alpha V): ISO PMID:15956135
- Mmp2 (matrix metallopeptidase 2): IDA PMID:12842442
- Prkca (protein kinase C, alpha): ISO PMID:17700073
- Egr1 (early growth response 1): ISO from CTD PMID:12468449
- Gja1 (gap junction protein, alpha 1): ISO PMID:24728265
- Sod1 (superoxide dismutase 1, soluble): ISO from CTD PMID:10698074
- Calca (calcitonin/calcitonin-related polypeptide, alpha): ISO PMID:21181115
- Map1lc3a (microtubule-associated protein 1 light chain 3 alpha): ISO PMID:25435100
- Gjb2 (gap junction protein, beta 2): ISO PMID:24728265
- Oxt (oxytocin): ISO from CTD PMID:10440088
- Selp (selectin, platelet): IEP PMID:21885854
- Pcna (proliferating cell nuclear antigen): ISO from CTD PMID:19458120
- Mthfr (methylenetetrahydrofolate reductase): susceptibility, ISO PMID:17719079
